# negative regulation of endothelial cell migration

Organism: Homo sapiens
Source: Harmonizome dataset GO Biological Process Annotations 2015
Set type: biological process

Any process that decreases the rate, frequency, or extent of the orderly movement of an endothelial cell into the extracellular matrix to form an endothelium. (Gene Ontology, GO_0010596)

Genes (34):
- STC1 (stanniocalcin 1)
- KRIT1 (KRIT1 ankyrin repeat containing)
- SP100 (SP100 nuclear body protein)
- CSNK2B (casein kinase 2 beta)
- MMRN2 (multimerin 2)
- MAP2K5 (mitogen-activated protein kinase kinase 5)
- VASH1 (vasohibin 1)
- THBS1 (thrombospondin 1)
- NOTCH1 (notch receptor 1)
- SLIT2 (slit guidance ligand 2)
- AGTR2 (angiotensin II receptor type 2)
- GDF2 (growth differentiation factor 2)
- APOH (apolipoprotein H)
- DLL4 (delta like canonical Notch ligand 4)
- DAB2IP (DAB2 interacting protein)
- SERPINF1 (serpin family F member 1)
- TGFB1 (transforming growth factor beta 1)
- NR2F2 (nuclear receptor subfamily 2 group F member 2)
- ANGPT2 (angiopoietin 2)
- HRG (histidine rich glycoprotein)
- PTPRM (protein tyrosine phosphatase receptor type M)
- SVBP (small vasohibin binding protein)
- HMGB1 (high mobility group box 1)
- PDCD10 (programmed cell death 10)
- KLF4 (KLF transcription factor 4)
- CXCL13 (C-X-C motif chemokine ligand 13)
- APOE (apolipoprotein E)
- FGF2 (fibroblast growth factor 2)
- ANGPT4 (angiopoietin 4)
- BMP10 (bone morphogenetic protein 10)
- ACVRL1 (activin A receptor like type 1)
- ITGB1BP1 (integrin subunit beta 1 binding protein 1)
- HDAC5 (histone deacetylase 5)
- RGCC (regulator of cell cycle)

Link: http://amigo.geneontology.org/amigo/term/GO:0010596
